Gene list: Fatty Acid Biosynthesis(Mus musculus)
Species: Mus musculus (genes given as human orthologs)
Database: Harmonizome dataset WikiPathways Pathways
Link: http://www.wikipathways.org/instance/WP336_r71737
Set type: pathway

Genes (22):
ECHDC3 ACSL5 DECR1 PECR ACAA2 ACSS2 PC ECH1 ECHDC2 SCD ACSL1 ECHDC1 MECR HADH ACLY ECHS1 FASN ACACB ACSL3 ACACA ACSL6 ACSL4
